# Anaphase-promoting complex subunit 4, WD40 domain

Organism: Homo sapiens
Source: Enrichr library InterPro Domains 2019
Set type: genes whose proteins contain a domain or belong to a family
Resource: https://www.ebi.ac.uk/interpro/

Genes (20):
WDR53, FZR1, WDR35, CDC20, GEMIN5, COPA, EML6, WDR3, WDHD1, WDR17, WDR47, WDR55, ANAPC4, WDR62, WDR36, CORO6, NWD1, WRAP73, THOC3, EML5
